CORUM Protein Complexes
Organism: Homo sapiens
Source: Harmonizome
Proteins participating in complexes by manual literature curation

## RB1-HDAC1-BRG1 complex
Genes: HDAC1, RB1, SMARCA4

## ETS2-SMARCA4-INI1 complex
Genes: ETS2, SMARCA4, SMARCB1

## Car-Lnx2 complex
Genes: CXADR, LNX2

## SRm160-SRm300 complex
Genes: SRRM1, SRRM2

## DDEF1-CTTN-PXN complex
Genes: ASAP1, CTTN, PXN

## ITGA1-ITGB1-PTPN2 complex
A protein complex that consists of an alpha1-beta1 integrin complex bound to tyrosine-protein phosphatase non-receptor type 2. (Gene Ontology, GO_0071124)
Genes: ITGA1, ITGB1, PTPN2

## CDC2-CCNA2-CDK2 complex
Genes: CCNA2, CDK1, CDK2

## GABBR2-HTR1A complex
Genes: GABBR2, HTR1A

## MYC-MAX-BLOC1S1 complex
Genes: BLOC1S1, MAX, MYC

## Hnf4-Pc4 complex
Genes: HNF4A, SUB1

## JBP1-pICln complex
Genes: CLNS1A, PRMT5, SNRPB

## ERCC1-ERCC4-MSH2 complex
Genes: ERCC1, ERCC4, MSH2

## ITGAV-ITGB3-CD47-FCER2 complex
Genes: CD47, FCER2, ITGAV, ITGB3

## Myod1-Tcf3 complex
Genes: MYOD1, TCF3

## GIPC1-NTRK1-RGS19 complex
Genes: GIPC1, NTRK1, RGS19

## COG1-COG8 subcomplex
Genes: COG1, COG8

## CCND3-CDK4 complex
Genes: CCND3, CDK4

## Axin-Mekk4 complex
Genes: AXIN1, MAP3K4

## IKBKG tetramer complex
Genes: IKBKG

## p97/VCP-VIMP-DERL1 complex
Genes: DERL1, VCP, SELENOS

## CAND1-CUL1-RBX1 complex
Genes: CAND1, CUL1, RBX1

## ATR-HDAC2 complex
Genes: ATR, HDAC2

## ABL2-HRAS-RIN1 complex
Genes: ABL2, HRAS, RIN1

## TRRAP-BAF53-HAT complex
Genes: ACTL6A, TRRAP

## Sam68-p120GAP complex
Genes: KHDRBS1, RASA1

## ITGAV-ITGB3-ADAM15 complex
A protein complex that consists of an alphav-beta3 integrin complex bound to the transmembrane metallopeptidase ADAM15. (Gene Ontology, GO_0071057)
Genes: ADAM15, ITGAV, ITGB3

## PU.1-associated protein complex
Genes: CEACAM1, H2BC1, MECP2, NUCLEOLIN, SPI1

## FN1-TGM2 complex
Genes: FN1, TGM2

## Nmi-Rpa2-Rrn3 complex
Genes: NMI, RPA2, RRN3

## Rpa2-Rrn3 complex
Genes: RPA2, RRN3

